Organism: Caenorhabditis elegans
Source: Gene Ontology annotations
Aspect: cellular component
Evidence codes: IBA biological aspect of ancestor

Genes annotated directly (3):
- hxk-1 (Phosphotransferase): is active in, IBA
- hxk-3 (Phosphotransferase): is active in, IBA
- hxk-2 (Phosphotransferase): is active in, IBA

GO term: cytoplasmic side of mitochondrial outer membrane
The leaflet of the mitochondrial outer membrane that faces the cytoplasm, including any protein embedded in, attached to, or peripherally associated with it.
Identifier: GO:0032473
Synonyms: cytosolic side of mitochondrial outer membrane; external leaflet of mitochondrial outer membrane; external side of mitochondrial outer membrane
Parent terms: is a cytoplasmic side of membrane; part of mitochondrial outer membrane
